symphalangism, proximal, 1B
Homo sapiens, GenCC gene-disease validity submissions

Identifier: MONDO:0014125

Genes (1):
- GDF5 (growth differentiation factor 5): moderate (autosomal dominant, Ambry Genetics); strong (autosomal dominant, Labcorp Genetics (formerly Invitae)) PMID:16127465 PMID:16532400; definitive (autosomal dominant, G2P) PMID:10080184 PMID:11846737
